Schwann cell, Intervertebral disc
Homo sapiens, CellMarker 2.0

Cell Ontology: CL:0002573
Papers: Immunohistochemical detection of Schwann cells in innervated and vascularized human intervertebral discs. Spine 2001 (PMID 11725235)
Tissue: Intervertebral disc
Condition: normal

Marker genes (2):
- GFAP (glial fibrillary acidic protein): experiment (PMID 11725235)
- Glial fibrillary acidic protein: experiment (PMID 11725235)
